Organism: Danio rerio
Source: Alliance of Genome Resources disease annotations
Evidence codes: IEA electronic annotation

Associated genes (1):
- tsen15 (TSEN15 tRNA splicing endonuclease subunit): implicated via orthology, IEA based on TSEN15 (Hsa)

Disease: pontocerebellar hypoplasia type 2F
A pontocerebellar hypoplasia type 2 characterized by progressive microcephaly and variable neurologic signs and symptoms that has material basis in homozygous or compound heterozygous mutation in the TSEN15 gene on chromosome 1q25.3.
Identifier: DOID:0112329
Synonyms: PCH2F
Parent terms: is a autosomal recessive disease; is a pontocerebellar hypoplasia type 2
